GO term: CST complex
Species: Canis lupus familiaris
Database: Gene Ontology annotations
Description: A complex formed by the association of Cdc13 (CTC1 in mammals) with Stn1 in yeast (OBFC1 in mammals) and Ten1 protein (also TEN1 in mammals) with single-stranded telomeric DNA. The CST complex plays a role in telomere protection.
Identifier: GO:1990879
Parent terms: is a nuclear telomere cap complex
Aspect: cellular component
Evidence codes: IBA biological aspect of ancestor; IEA electronic annotation

Genes annotated directly (3):
- CTC1 (CST telomere replication complex component 1): part of, IEA
- STN1 (STN1 subunit of CST complex): part of, IEA; IBA
- TEN1 (TEN1 subunit of CST complex): part of, IEA; IBA
